Gene list: Fuhrmann syndrome ORPHA:2854
Species: Homo sapiens
Database: Enrichr library Orphanet Augmented 2021
Set type: genes associated with a disease
Resource: http://www.orphadata.org/

Genes (101):
NLRP1, ZBED2, TRAV14DV4, FAM153A, TRAV10, PPP2R2B, S1PR5, ARHGEF4, TAFA1, TRAV20, TRBV14, GOLGA7B, SUSD4, MMP28, TTC9, EDAR, BACH2, MAL, TRAV24, FXYD7, TRAV25, TRBV2, CCR12P, ARL4C, ABTB3,
TRAV19, PAK6, DGKA, CACNA1I, PLCXD2, RAB11FIP4, TIAM1, KRT17P1, TRAV5, GIMAP3P, SBK1, HOPX, TRBV18, KRT16P6, GJB6, TRAV41, UPP1, GCNT4, TRAV17, KRT72, BICDL1, CASP1P2, PIK3IP1, MSX2P1, OR10AH1P,
HPCAL4, VSIG1, TRAV36DV7, KRT73, KRT6A, OCM, TRAV29DV5, TRAV6, TNFRSF25, TRAV3, TRBV15, TSPAN14, NEFL, FBXL16, SPOCK2, TRAV16, DSC1, BCL11B, TMEM40, SNPH, PLCH2, SORCS3, TRAV2, RUNDC3A, ADGRG1,
NUAK2, CERS3, PRKCZ, WNT10A, TRAV27, SSTR3, TRAV21, WNT1, KRT5, TRBV19, TRAV35, TMIE, TRAV4, ATG9B, KLK5, DMRTC1B, NELL2, LMTK3, ZNF204P, CAMK4, NSG1, TTC22, WNT7A, RTP5, TRAV23DV6,
TRBV30
